negative regulation of cell growth involved in contact inhibition
Macaca mulatta, Gene Ontology annotations

The negative regulation of cell growth in response to increased cell density.

Identifier: GO:0060243
Parent terms: is a negative regulation of cell growth; part of contact inhibition
Aspect: biological process
Evidence codes: IEA electronic annotation

Genes annotated directly (3):
- STK3 (serine/threonine kinase 3): involved in, IEA
- CDHR2 (cadherin related family member 2): involved in, IEA
- LATS2 (large tumor suppressor kinase 2): involved in, IEA
